Organism: Homo sapiens
Source: MSigDB 2026.2.Hs, Human Phenotype Ontology

Members (11):
ABCA12, ALOX12B, ALOXE3, ASPRV1, CYP4F22, LIPN, NIPAL4, SDR9C7, SPINK5, SULT2B1, TGM1

Set: HP_GENERALIZED_SCALING
Generalized scaling. Desquamation (scaling) involving nearly all of the surface of the skin. [PMID:24506793]
Exact source: HP:0025809
